ZKSCAN3 (zinc finger with KRAB and SCAN domains 3)
Homo sapiens, ChEA3 tissue library, skin

Content: genes co-expressed with the factor in samples of this tissue

Co-expressed genes (300):
RP5-1000K24.2 SAG FAM221A RP11-307A17.2 FRRS1L ZNF556 KIR3DX1 C5AR2 CA5A CRX NPFFR1 PRR19 PPP5D1P ZNF382 FCAR TCF23 ACBD7 OR51E2 ZBTB8B ZNF774 RP11-153M7.3 ZNF785 NCMAP ZNF665 CCDC198
LINC02898 STRC TMEM213 EYS HAMP PTCHD1 TOGARAM2 PLEKHD1 CATSPERG PSPN GEMIN6 ZNF829 MCF2L2 ZNF383 ADH4 ZNF793 BCL2L15 C2orf81 FAM227A CFAP92 ZNF713 MOBP MORN3 KIF6 COL28A1
TSLIG3C HCAR1 DGKB CEACAM22P GLIPR1L2 SSTR2 MYT1L NLRP12 SLC28A2 RP11-586D19.1 AC073065.3 CHRNA7 CTRC ASB18 PKD1L2 CTCFL CHST6 RP11-44F14.1 SPATA6L OLA1P3 KLB GALR1 SCN3B LDHAL6CP NIBAN3
ATP1A4 MEFV PTGES3L TPTE2P2 MGAT4C FAM74A4 CYP1A2 A1BG XKR9 ZFP14 RIMS2 CDC20B WDR31 LRRC57 SLC36A2 TMC2 ZNF345 ZNF169 ZNF599 KCNA7 AC110926.4 HTRA4 MRPS17P1 MTFMT NUGGC
F2RL3 RP11-169L17.3 CFAP68 C4orf36 GABPB2 SMIM31 DFFB TRIM73 ART4 RP11-286N22.8 FFAR4 SLC26A8 BEND2 MPLKIP UNC13C CIBAR1P2 SPIB LILRA2 IYD TERB1 ABHD1 DZANK1 USHBP1 ZBTB25 RPS6KA5
MANSC1 SLC14A2 ANKRD62 MPIG6B CTD-2521M24.4 WBP2NL PSMG4 ZNF726 AP006285.1 AP006285.2 OLA1P2 LILRA6 CRYBB2P1 POU5F1B FAM9C ACSM2B ZNF674 TMEM236 YWHAQP5 AP4S1 AGBL4 CTC-281F24.3 CCDC62 PDE6A PDE4C
CDKL5 ETFBKMT SCIMP LRRC74B LRRD1 TLR10 GFI1B AC016712.1 ZNF660 ZIK1P1 RHBG ADGRG2 AC156455.2 RP11-15G8.1 CD300LG HDIP1 TRIM58 EIF4E SLC35E3 P2RX5-TAX1BP3 TFPI PCDHGA8 AK7 EFCAB6 AK9
ZNF620 CDH7 EFCAB3 ADAM29 NKAP TMEM78 AGXT RP11-1016B18.1 TTC16 CFAP97D1 KBTBD12 ADGRD2 FAM186A LCLAT1 KCNV1 GRM6 FBXO24 ZNF554 ABHD18 CLNK SLC60A2 PRR27 ZNF844 RP1-274L7.4 NR5A2
CTB-134H23.3 FAM153B NME7 ZNF765 KLHL33 SVOP PDZD7 RGR MSANTD1 LY9 PDCD6IPP2 NEK5 CYP3A43 LASP1NB DACT3 ZNF677 TECRL SLC47A1 RP11-153I24.5 CRPPA TMEM266 FCRL2 SLC52A1 KCNK3 VSIG1
RP11-455G16.1 WNT9B CACNG8 SV2C LAIR1 LGSN FUT2BP C2orf92 PCDHA4 RNF125 ACKR2 PTGR2 CEP43 SLC11A1 SEPTIN14 ZNF154 ZNF891 RP11-566K19.12 L2HGDH SYT5 CCL28 ZNF385C RP11-809N15.3 GSG1 POLN
AC063976.7 RP11-58E21.1 SULT2A1 MAPT TMEM130 BCL2L14 RP11-804M7.1 SLC5A5 ZBTB8A SYCP1 GPR82 KCNG4 LRIG2 SLC25A30 STARD8 TMPRSS12 RP11-583F2.1 LIX1 THUMPD1 LYRM7 NPAP1 SCN11A NWD1 ZNF347 KLRK1
AC005176.2 RASGRP3 GOLGA6L22 LUZP2 NXNL2 NMNAT1 GABRG3 AKAP5 HERC2P8 BTNL9 HSD17B13 TM2D1 RP11-52B19.10 WHAMM ADAMTSL3 ASB4 DRAXIN SNIP1 SCAI TMEM116 EFCAB11 FBXL18 ZIM3 SPMIP5 TTC6
